Organism: Xenopus tropicalis
Source: Gene Ontology annotations
Aspect: molecular function
Evidence codes: IEA electronic annotation

Genes annotated directly (1):
- jmjd7 (jumonji domain containing 7): enables, IEA

GO term: peptidyl-lysine 3-dioxygenase activity
Catalysis of the reaction: protein L-lysine + 2-oxoglutarate + O2 = protein 3-hydroxy-L-lysine + succinate + CO2.
Identifier: GO:0106155
Parent terms: is a 2-oxoglutarate-dependent dioxygenase activity; is a catalytic activity, acting on a protein
